# cellular calcium ion homeostasis (GO:0006874)

Organism: Saccharomyces cerevisiae
Source: YeastEnrichr library GO Biological Process 2018
Set type: genes annotated to a Gene Ontology biological process

Genes (13):
ECM27, SPF1, GDT1, YPK9, PMR1, VCX1, PMC1, CSG2, CCC1, CDC43, VNX1, PGM2, VMA2
